# APOA2

Organism: Homo sapiens
Source: miEAA, NPInter mature

microRNAs (30):
- hsa-miR-523-3p
- hsa-miR-519c-3p
- hsa-miR-624-3p
- hsa-miR-508-3p
- hsa-miR-338-3p
- hsa-miR-4320
- hsa-miR-708-3p
- hsa-miR-4310
- hsa-miR-518d-3p
- hsa-miR-526a-5p
- hsa-miR-518f-3p
- hsa-miR-522-3p
- hsa-miR-518e-3p
- hsa-miR-194-3p
- hsa-miR-4291
- hsa-miR-3139
- hsa-miR-520c-3p
- hsa-miR-3137
- hsa-miR-609
- hsa-miR-7-2-3p
- hsa-miR-3170
- hsa-miR-193b-3p
- hsa-miR-28-3p
- hsa-miR-27b-3p
- hsa-miR-519b-3p
- hsa-miR-107
- hsa-miR-103a-2-5p
- hsa-miR-664a-3p
- hsa-miR-193a-3p
- hsa-miR-519a-3p
